Organism: Xenopus laevis
Source: Alliance of Genome Resources disease annotations
Evidence codes: IEA electronic annotation

Associated genes (2):
- serpinh1.L (serpin peptidase inhibitor, clade H (heat shock protein 47), member 1, (collagen binding protein 1) L homeolog): implicated via orthology, IEA based on SERPINH1 (Hsa)
- serpinh1.S (serpin peptidase inhibitor, clade H (heat shock protein 47), member 1, (collagen binding protein 1) S homeolog): implicated via orthology, IEA based on SERPINH1 (Hsa)

Disease: osteogenesis imperfecta type 10
An osteogenesis imperfecta that has material basis in mutation in the SERPINH gene on chromosome 11q13.
Identifier: DOID:0110346
Synonyms: OI10; OI, type X; osteogenesis imperfecta type X
Parent terms: is a autosomal recessive disease; is a osteogenesis imperfecta
